congenital stationary night blindness 1H
Drosophila melanogaster, Alliance of Genome Resources disease annotations

A congenital stationary night blindness characterized by autosomal recessive inheritance that has material basis in homozygous or compound heterozygous mutation in the GNB3 gene on chromosome 12p13.

Identifier: DOID:0110866
Synonyms: congenital stationary night blindness type 1H; CSNB1H
Parent terms: is a congenital stationary night blindness; is a autosomal recessive disease
Evidence codes: IEA electronic annotation

Associated genes (1):
- Gbeta13F (G protein beta subunit 13F): implicated via orthology, IEA based on GNB3 (Hsa)
